Organism: Homo sapiens
Source: Human Phenotype Ontology gene annotations

Genes with this phenotype in their diseases (1):
- CDC45 (cell division cycle 45): Meier-Gorlin syndrome 7 (OMIM:617063, 1/15)

Phenotype: Meconium peritonitis
Peritonitis caused by intrauterine intestinal rupture and spillage of fetal meconium into the fetal peritoneal cavity. Intra-peritoneal meconium usually calcifies, sometimes within 24 hours. Ultrasound findings may include intraabdominal calcifications.
Identifier: HP:0030717
Parent terms: is a Peritonitis
